# MP:0005278 abnormal cholesterol homeostasis

Organism: Mus musculus
Source: Enrichr library MGI Mammalian Phenotype 2017
Set type: genes associated with a phenotype

Genes (33):
- Abcg5 (ATP binding cassette subfamily G member 5)
- Apoa1 (apolipoprotein A-I)
- Apoa2 (apolipoprotein A-II)
- Apoa4 (apolipoprotein A-IV)
- Apob (apolipoprotein B)
- Apoe (apolipoprotein E)
- Apof (apolipoprotein F)
- Cckar (cholecystokinin A receptor)
- Ccr2 (C-C motif chemokine receptor 2)
- Cyp46a1 (cytochrome P450, family 46, subfamily a, polypeptide 1)
- Cyp7b1 (cytochrome P450, family 7, subfamily b, polypeptide 1)
- Dbi (diazepam binding inhibitor)
- Dhcr7 (7-dehydrocholesterol reductase)
- Gpr12 (G-protein coupled receptor 12)
- Hsd3b7 (hydroxy-delta-5-steroid dehydrogenase, 3 beta- and steroid delta-isomerase 7)
- Lcat (lecithin cholesterol acyltransferase)
- Ldlr (low density lipoprotein receptor)
- Lipg (lipase G, endothelial type)
- Lpin1 (lipin 1)
- Nceh1 (neutral cholesterol ester hydrolase 1)
- Npc1 (NPC intracellular cholesterol transporter 1)
- Nphp3 (nephronophthisis 3 (adolescent))
- Nr1h2 (nuclear receptor subfamily 1, group H, member 2)
- Nr1h3 (nuclear receptor subfamily 1, group H, member 3)
- Pcsk9 (proprotein convertase subtilisin/kexin type 9)
- Pon2 (paraoxonase 2)
- Saa1 (serum amyloid A 1)
- Sc5d (sterol-C5-desaturase)
- Cd36 (CD36 molecule)
- Scarb1 (scavenger receptor class B, member 1)
- Scd1 (stearoyl-Coenzyme A desaturase 1)
- Sftpd (surfactant associated protein D)
- Soat2 (sterol O-acyltransferase 2)
